Organism: Homo sapiens
Source: Harmonizome dataset Pathway Commons Protein-Protein Interactions
Set type: interacting protein
Association: protein-protein associations from low-throughput or high-throughput protein-protein interaction data
Measurement: association by data aggregation

Genes (167):
ACADM, ACTL6A, ADH5, ADNP, ARID1A, ARID4A, ARID4B, ARID5B, BBX, BCL11A, BCL11B, BEND3, BPTF, BRD8, BRMS1, BRMS1L, CDK1, CDK2AP1, CDKN2A, CDYL, CHD1, CHD3, CHD4, CHEK1, COPS2,
CREBBP, CSNK2A1, CSNK2B, CTBP1, CTRL, DMAP1, DNTTIP1, EHMT2, ELAVL1, EMSY, EP300, EP400, ESD, ESR1, GATAD1, GATAD2A, GATAD2B, GSE1, H3C15, H4C6, HDAC1, HDAC2, HDIP1, HMG20A, HMG20B,
HSPA1L, IDH2, IKZF1, IKZF2, ING2, KAT2B, KAT5, KDM1A, KDM5A, KPNA1, KPNA2, KPNA3, KPNA4, KPNA6, KPNB1, LMNA, MAX, MBD2, MBD3, MEAF6, MIDEAS, MIER1, MIER2, MIER3, MORF4L1,
MORF4L2, MRGBP, MTA1, MTA2, MTA3, MYC, NQO1, PCLAF, PCNA, PFDN2, PFDN5, PFDN6, PHF12, PHF21A, PHF8, PWWP2A, RB1, RBBP4, RBBP7, RBP1, RCOR1, RCOR2, RCOR3, RERE, RREB1,
RSL1D1, RUVBL1, RUVBL2, SAP130, SAP30, SAP30L, SFN, SIN3A, SIN3B, SINHCAF, SIRT1, SIRT2, SMARCA4, SMARCB1, SMARCC1, SMARCC2, SMARCD1, SMURF1, SUDS3, TAF1, TAF10, TAF11, TAF12, TAF13, TAF1B,
TAF2, TAF3, TAF4, TAF4B, TAF5, TAF6, TAF7, TAF8, TAF9, TAF9B, TBL1XR1, TBP, TNRC18, TP53, TRERF1, TRMT61A, TRRAP, UBA52, UBC, UHRF2, VBP1, VPS72, WDR5, YEATS4, YWHAB,
YWHAE, YWHAG, YWHAH, YWHAQ, YWHAZ, ZBTB2, ZMYM2, ZMYM3, ZMYND8, ZNF217, ZNF512B, ZNF516, ZNF521, ZNF592, ZNF609, ZNF687, ZNF827

Gene list: ING1
inhibitor of growth family, member 1. This gene encodes a tumor suppressor protein that can induce cell growth arrest and apoptosis. The encoded protein is a nuclear protein that physically interacts with the tumor suppressor protein TP53 and is a component of the p53 signaling pathway. Reduced expression and rearrangement of this gene have been detected in various cancers. Multiple alternatively spliced transcript variants encoding distinct isoforms have been reported. [provided by RefSeq, Jul 2008] (NCBI Entrez Gene Database, 3621)
Link: http://www.ncbi.nlm.nih.gov/gene/3621
